directionality variant
Caenorhabditis elegans, WormBase phenotype annotations

Animals exhibit variations in the directional changes that separate consecutive runs, from that observed for control animals. In C. elegans, these aberrations include variations in the form or extent of omega turns or reversals (shifts from forward to backward movements).

Identifier: WBPhenotype:0001702
Parent terms: is a locomotor coordination variant
Child terms with annotated genes: turning variant (282); reversal variant (328)
Further genes annotated only to more specific terms: 354

Genes whose perturbation gives this phenotype (2):
- gar-2 (G-protein coupled receptors family 1 profile domain-containing protein;Muscarinic acetylcholine receptor gar-2): (allele) WBPaper00032008
- slo-1 (BK channel;Calcium-activated potassium channel slo-1): (allele) WBPaper00038239
